Organism: Homo sapiens
Source: Orphanet rare diseases and associated genes

Associated genes (1):
- COL7A1 (collagen type VII alpha 1 chain): disease-causing germline mutation(s) (loss of function)

Disease: Autosomal dominant generalized dystrophic epidermolysis bullosa
A rare dystrophic epidermolysis bullosa (DEB) characterized by generalized blistering, milia formation, atrophic scarring, and dystrophic nails.
Identifier: ORPHA:231568
Parent terms: is a Dystrophic epidermolysis bullosa
